GO term: ventricular cardiac muscle tissue morphogenesis
Species: Bos taurus
Database: Gene Ontology annotations
Description: The process in which the anatomical structures of cardiac ventricle muscle is generated and organized.
Identifier: GO:0055010
Synonyms: cardiac ventricle muscle morphogenesis; ventricular heart muscle morphogenesis
Parent terms: is a cardiac muscle tissue morphogenesis; part of cardiac ventricle morphogenesis; part of ventricular cardiac muscle tissue development
Child terms with annotated genes: left ventricular cardiac muscle tissue morphogenesis (1); right ventricular cardiac muscle tissue morphogenesis (1); ventricular trabecula myocardium morphogenesis (4); ventricular compact myocardium morphogenesis (4)
Aspect: biological process
Evidence codes: IEA electronic annotation; ISA sequence alignment

Genes annotated directly (1):
- FKBP1A (FKBP prolyl isomerase 1A): involved in, ISA PMID:11341768

Genes annotated directly: involved in, IEA (8):
BMP10 HAND1 MYH7 MYL2 PROX1 SMAD7 TGFB1 TNNI3

Further genes annotated to more specific terms (10):
- EDNRA (endothelin receptor type A)
- ZFPM2 (zinc finger protein, FOG family member 2)
- NOTCH1 (notch receptor 1)
- POU4F1 (POU class 4 homeobox 1)
- NOG (noggin)
- DSP (desmoplakin)
- LRP2 (LDL receptor related protein 2)
- FOXH1 (forkhead box H1)
- ENG (endoglin)
- MED1 (mediator complex subunit 1)
